positive regulation of long-term neuronal synaptic plasticity
Danio rerio, Gene Ontology annotations

A process that increases long-term neuronal synaptic plasticity, the ability of neuronal synapses to change long-term as circumstances require. Long-term neuronal synaptic plasticity generally involves increase or decrease in actual synapse numbers.

Identifier: GO:0048170
Synonyms: up regulation of long-term neuronal synaptic plasticity; up-regulation of long-term neuronal synaptic plasticity; upregulation of long-term neuronal synaptic plasticity
Parent terms: is a regulation of long-term neuronal synaptic plasticity; is a positive regulation of neurogenesis
Aspect: biological process
Evidence codes: IBA biological aspect of ancestor

Genes annotated directly (3):
- fxr1 (FMR1 autosomal homolog 1): involved in, IBA
- neurl1aa (neuralized E3 ubiquitin protein ligase 1Aa): involved in, IBA
- neurl1ab (neuralized E3 ubiquitin protein ligase 1Ab): involved in, IBA
